Gene set: parasympathetic
Species: Homo sapiens
Database: Harmonizome dataset GeneRIF Biological Term Annotations
Set type: biological term
Association: gene-biological term associations from literature-supported statements describing functions of genes
Measurement: association by literature curation

Genes (14):
- IL1A (interleukin 1 alpha)
- SERPINE1 (serpin family E member 1)
- NPPB (natriuretic peptide B)
- SDHD (succinate dehydrogenase complex subunit D)
- VIP (vasoactive intestinal peptide)
- GCG (glucagon)
- ADCYAP1 (adenylate cyclase activating polypeptide 1)
- GNAI2 (G protein subunit alpha i2)
- BDNF (brain derived neurotrophic factor)
- PPY (pancreatic polypeptide)
- CHGA (chromogranin A)
- GRM5 (glutamate metabotropic receptor 5)
- NOS3 (nitric oxide synthase 3)
- VHL (von Hippel-Lindau tumor suppressor)
